Organism: Homo sapiens
Source: Harmonizome dataset Pathway Commons Protein-Protein Interactions
Set type: interacting protein
Association: protein-protein associations from low-throughput or high-throughput protein-protein interaction data
Measurement: association by data aggregation

Genes (1):
HNF4A

Gene set: CYP8B1
cytochrome P450, family 8, subfamily B, polypeptide 1. This gene encodes a member of the cytochrome P450 superfamily of enzymes. The cytochrome P450 proteins are monooxygenases which catalyze many reactions involved in drug metabolism and synthesis of cholesterol, steroids and other lipids. This endoplasmic reticulum membrane protein catalyzes the conversion of 7 alpha-hydroxy-4-cholesten-3-one into 7-alpha,12-alpha-dihydroxy-4-cholesten-3-one. The balance between these two steroids determines the relative amounts of cholic acid and chenodeoxycholic acid both of which are secreted in the bile and affect the solubility of cholesterol. This gene is unique among the cytochrome P450 genes in that it is intronless. [provided by RefSeq, Jul 2008] (NCBI Entrez Gene Database, 1582)
Link: http://www.ncbi.nlm.nih.gov/gene/1582
